# GO0060979 vasculogenesis involved in coronary vascular morphogenesis

Organism: Mus musculus
Source: miEAA, miRWalk GO mature

microRNAs (16):
mmu-let-7b-5p mmu-miR-130a-3p mmu-miR-146a-5p mmu-miR-15a-5p mmu-miR-17-5p mmu-miR-181a-5p mmu-miR-1a-3p mmu-miR-24-3p mmu-miR-297a-5p mmu-miR-340-5p mmu-miR-34a-5p mmu-miR-362-5p mmu-miR-425-5p mmu-miR-758-3p mmu-miR-7b-5p mmu-miR-9-5p
